Organism: Homo sapiens
Source: Harmonizome dataset GO Biological Process Annotations 2015 (part 2 of 2)
Set type: biological process

Genes, continued:
GINS2, DDX54, KLF11, ATRIP, KLF3, TBX3, CDKAL1, HSF4, YLPM1, BABAM2, ZFHX3, MIER3, SMC6, TSHZ3, TCF21, FUS, ZNF425, UTP25, MAZ, CELF3, LSM11, RPL36A, RBPJ, APBB1, OVOL3,
MED6, RXRB, CNOT3, TCEA1, GMEB2, ZNF182, NUP133, PDGFB, ZNF780B, UTP14A, USP10, CELF1, MBD1, LMO4, HOXC8, SKI, RAD51B, ZNF789, GCM2, ZNF697, CAND2, HDAC11, ZNF154, RARS2, ZMYND15,
TCF12, HEXIM1, ZNF688, RO60, ZBTB7A, GCM1, ZNF547, NOTO, NUP205, CLP1, CBX2, MYT1L, ZFP42, ZNF563, ELP6, JMY, TSHZ1, TOPORS, POU3F3, TP53BP1, RFWD3, RPS10, HNRNPA2B1, NEDD4L, ZNF30,
HLF, VSX2, DDN, HOPX, ZNF846, TAF10, NUP54, TAF1L, MDFIC, EYA3, ICE2, TFAP4, SOX3, POLD4, TRA2B, APP, NUP42, MRTFA, APOBEC4, PPIE, BMAL2, CPEB1, ZEB2, DCAF1, ZNF615,
TERT, TBR1, YY1AP1, CDC5L, CSNK2A1, POT1, ZNF133, TSHZ2, RNF111, REXO1, MORF4L2, CBX3, DIDO1, ZNF714, ARNT, TRIP4, TAF12, ZNF438, ASCL3, CHTOP, PIR, CDC45, ZNF568, KCNIP3, E2F3,
RPAP2, FHL2, PITX2, ZNF98, DHX37, BRCC3, HOXC6, FOXD3, BHLHE40, RSRC1, ZNF165, HNRNPDL, INTS11, ZNF816, HOXB7, RC3H1, GTF2H5, C1D, SSBP3, FAM170A, PPP1R13L, DNAJB11, ASH2L, GLIS1, TTF1,
HOXC9, TTF2, ZNF334, RNASE2, EFTUD2, HHEX, ZBTB5, CIART, MYBL1, NR2C1, GTF2A2, NRBF2, CBX7, MACC1, TSNAX, ZNF415, ZHX2, NFAT5, TRDMT1, SREBF2, MED10, ZNF385A, TAF4, NFKB1, MYB,
PTMS, RBBP4, ZNF396, NEIL3, MED28, ZNF441, PRM2, NKRF, MBNL1, TADA2B, POLR1C, SNRPB, ZNF655, MEF2D, GFI1, PARP4, CPSF3, ENDOU, POLR1H, IWS1, RCOR3, CASP8AP2, ZNF488, PXDNL, PITX1,
CRCP, PPA1, ZNF195, RLF, CCN2, BCL3, EMG1, CBFB, IKZF2, ZNF624, SFPQ, ALX1, THAP9, PHOX2A, ARL6IP4, PARP3, SPRTN, SPIB, DAXX, ELP3, HMX3, ZEB1, ZNF34, TSEN34, WWTR1,
WARS2, IRF1, RP9, RNASE7, BRPF1, FOXC2, KCTD13, PPM1A, ERN1, U2AF2, NPAT, ZNF44, RPL12, PLAGL2, ZBTB34, ZNF189, PAXIP1, ESRRA, TBX6, AGO3, ZNF620, ZNF70, ZNF138, ZRANB3, NONO,
KAT2B, MYCBP2, TRIP6, ZNF862, POLR2M, NFATC3, ASTE1, EZH2, TAF9B, SERTAD2, NFIL3, HOXB5, RYBP, SRPK1, CHERP, CSTF3, MSGN1, ZNF518B, USP22, MPG, CBFA2T3, ZSCAN10, RPL35A, PRMT6, ZNF8,
ETV2, ZNF358, ASXL3, POLR2E, MBD3, NACC2, EXOSC10, ZNF716, DCP1B, FBXO6, CITED2, ZNF92, SCX, SF1, TAF1C, VGLL3, ZNF143, USP47, INTS5, RARG, KLF5, PELO, THOC7, ZNF813, INTS8,
WBP4, CDT1, BRD4, USP3, LIF, BCDIN3D, GLI3, STAT1, ZNF765, ERCC4, SNRPB2, ZNF555, MTFMT, MIXL1, GINS3, TNIP2, DHX40, ZNF627, GARS1, NAF1, SOX9, TAOK1, ZNF703, EHF, DDX23,
TRIM37, MYO18A, ZNF582, RELA, ANXA1, HOXB13, PCGF3, PTMA, FOXQ1, ELOA3DP, PABPC3, TSC22D1, SKIL, CDC6, MED14, TERF1, ZNF551, RPUSD4, SP9, ZNF274, IL16, NT5M, CHD4, TRIM22, MYOCD,
RPS29, DSCC1, MED17, LITAF, SLC30A9, UBTF, TSN, DCPS, HES5, EXO5, ELOC, BRD7, ZIC2, DEDD, HEXIM2, ARGFX, LSM8, ALKBH2, ELOA, RNASEK, NHLH1, BAZ2A, PCBD1, ZFP69, ZNF366,
ZFP2, ALX4, CARS1, ZNF439, CDX4, TREX1, PTOV1, IFI16, HOXA2, ZKSCAN5, ZNF669, HOXA4, EAF2, UTP6, TOX2, TTN, ABRA, NCAPG2, ZNF671, RFX4, REXO2, RPL15, ZNF585A, SPATA22, NOLC1,
NBAS, SBDS, ZNF710, RPL27A, DMRTC2, PHF19, SNRNP25, RBL1, PCF11, WDR74, ZNF184, MAP3K9, FOXJ1, FOXB2, CUL4B, EGF, EBF4, ZNF350, SIM2, NCAPG, ZBTB43, TDRD1, ELL, NELFB, CHAF1A,
NFIX, CTC1, AHR, ZNF74, ATG16L1, ADARB2, HELZ2, ZSCAN4, SP110, PSME4, SFMBT1, H1-0, SUZ12, AFF4, TENT2, PRAME, SYNCRIP, POLN, POLH, POLB, RPS3, TEF, ZNF282, ATAD2, NCOA5,
GABPA, UTP14C, VGLL2, BBX, NR2F1, ZNF93, CHEK1, ZNF559, MTOR, BCL6, NLK, BANP, REV1, ARID5B, RBL2, MARS2, ASCC1, TBXT, M1AP, CSTF2T, ZNF205, THRAP3, YEATS4, ZNF155, BACH1,
RNASE1, CRY2, AGO4, EIF4E, ERCC8, NUP210, RPL7, GTF2A1L, NCAPH, DDB2, RPL18, RPL9, DUS3L, MKX, POLR3F, DNMT3L, PML, NUP214, CC2D1B, WBP11, LMX1A, SND1, METTL3, RNF8, ZNF341,
CEBPA, E2F5, MAML3, HNRNPA1, KDM2A, ETV1, ATXN3, HMX2, RNASEH2B, TP73, SOX18, ZNF329, GATA5, ZSCAN29, AP5S1, GEMIN7, NKX3-2, RBM4, CUX1, NUDT16, ZNF461, RPS18, NR2C2AP, ZNF682, HNRNPLL,
RMI1, SF3B4, TEX11, ZSCAN31, RBMS1, RPS25, NR1H2, UPF3A, COPS5, FOS, HMGA2, MEPCE, XRCC5, SNRPG, DHX16, RTCA, SP8, XRCC6, MCMBP, TRMT2A, PHOX2B, UBP1, PRKAA1, CTU2, ZNF517,
YBX1, ZNF526, NR1I3, LZTS1, RAX, TCEAL7, ZNF311, FOSB, KMT2C, HELT, ATRX, GTF2IRD1, ZNF99, CUL4A, EME1, ELF3, IRX5, GEN1, E2F6, QARS, DTD1, RORA, ACTR8, DTL, AKAP17A,
ZIC3, POLD1, ZNF593, DPF1, SUPT3H, MED8, SEPSECS, DALRD3, PPARD, CDK7, NCOA4, MAK, BCOR, CAMTA2, DNMT3B, VGLL1, TAF6, FOXD4L6, SNAPC3, THAP11, MCTS1, SCML4, POLE4, ZNF576, ZFPM1,
JUNB, KAT8, NEUROD4, CHURC1, NR1I2, LHX3, SERTAD1, RFC4, SF3B1, IVNS1ABP, DNASE2B, ENY2, TDRD12, TRPT1, ATXN1, ZNF429, ENDOV, ZNF513, ZFP62, RCOR2, NCBP2, ZFP90, DUT, DNA2, EIF4A3,
POLG2, RPS5, DPPA4, NUFIP1, ASCL2, TUT7, ZNF821, FOXH1, AICDA, TFB1M, PLD6, BRIP1, UTP15, NFXL1, IRF2, ZBTB47, POP1, RPA2, CHTF18, SLIRP, RB1, HARBI1, PRKCB, ATF6, DDX56,
PAPOLA, ZXDC, SUPT6H, TBPL2, ZBTB49, E4F1, PAX9, UBE2W, USP7, MUM1, SNRPN, TBX10, ZNF446, YBEY, SOX5, PARPBP, TFAP2E, TRPS1, COMMD5, KPNB1, APOBEC2, PALB2, BCL11A, RBM25, ZFP36L1,
TAF7, USP49, NOCT, DDIT3, UIMC1, ERCC6, TDRD9, ZNF606, IKZF1, CTNNBL1, PTPN14, ZBTB40, MAX, SMAD6, POLR1F, RARS1, DMC1, HDAC3, EBF3, KRR1, SARS2, ZNF572, TXNL4A, VRTN, LSM2,
PRIM2, NFRKB, DDX21, RBM4B, OVOL1, ZNF174, MEIOB, EXD3, NPAS1, GRHL1, OLIG3, ZNF225, POU1F1, FOXI1, DNASE1, RFX2, ZNF426, ENO1, SUDS3, FLII, FAN1, HDAC2, ZSCAN26, ZNF391, TRIM28,
HOXD9, PCBP3, ZNF511, PAPOLG, IRF9, ZNF510, RBBP5, NELFCD, SNRPC, SRSF2, ZNF423, COMMD1, RELB, RRM1, ESRRB, NR2F2, VARS1, FEZF1, ZFP36, VEZF1, SOX14, XRN2, LDB1, SCAF8, SLC50A1,
BABAM1, NOTCH1, ZNF449, ZNF543, MARS1, SPATA24, GMNC, MSH3, DHX36, ELAC1, IRF5, SNRNP35, RPL37A, FEV, GCFC2, MED9, CASC3, U2AF1L4, LTF, ITGB3BP, MC1R, ZNF211, SPEN, STRA13, JMJD1C,
WT1, BZW1, ZNF324B, SON, EARS2, POLR2F, ZNF529, SOX21, DCANP1, MORF4L1, PHF11, TOP2B, PRPF40B, GBX2, WRN, ZSCAN20, SEH1L, MYOG, ZNF639, TRMT2B, ONECUT2, ZBTB42, ZBTB18, DFFB, LEF1,
EXOSC2, ARHGAP35, ZNF26, SNRPD3, TARS3, USF1, THG1L, NUSAP1, ARHGAP22, CIITA, CARM1, HNRNPUL1, FAM120B, SNRNP70, AQR, HLTF, DR1, RPAIN, GFI1B, HDAC7, TRMT10C, PPIG, POLRMT, PNKP, LCOR,
GATAD2B, SRPK2, ZNF711, ZNF687, CBX4, RPL27, ZNF235, FGFR1, ZNF501, GRSF1, OLIG1, CCDC88A, MED24, CITED1, SHOX, SKOR2, CHD3, PATZ1, ERCC6L2, SNRNP200, HSF2BP, DUSP11, FOXK2, HOXD12, PMS2,
ZNF860, NCAPH2, SSBP1, SMAD5, QRSL1, MRPL44, DNASE2, FSTL3, ACHE, PEG3, ONECUT3, ALKBH5, POLG, ZNF850, ZNF404, SOX7, QKI, TCF19, RBM28, PHAX, ATF5, KPNA2, NUP62, ZNF266, RIOX2,
PRKN, ZNF718, POLR2B, ZBTB21, TLX2, HEY2, FOXI2, DNASE1L1, TRA2A, EMSY, SNRPD1, ADAT2, RAD51C, ZRSR2, CEBPB, HTATSF1, KDM4C, ZNF28, TARDBP, MYCBP, ZNF285, WDR83, GTF3C2, KMT5B, ZNF579,
RBBP7, DDX20, ZNF570, ZNF367, ZNF512B, RGS12, NR1H4, MEIS1, RUNX2, POLA2, EGR2, HNRNPH3, ZNF83, VDR, GTF3C1, TYW3, ZNF24, MNAT1, ZC3H8, POLR2G, SMNDC1, TCF7L2, FLNA, MTA1, VCP,
FAAP100, ZNF180, MNX1, PRDM1, SOX2, HACE1, TAL2, EXO1, KAT5, FOXO4, ZNF469, RPL38, CAMTA1, ZNF516, RPS28, SMARCAL1, TYW5, CRTC2, INTS12, RBMY1B, FIZ1, MSH2, GTF3C3, FOXJ3, GTF2IRD2,
ZNF879, ZNF800, MEN1, ERBB4, TSPYL2, CNOT9, HNRNPF, SRF, RNF4, ZNF33A, SETD1A, SF3B6, RAN, SART3, SMAD1, ARID3A, GTF2E1, TFCP2, USP16, GTF2F1, RNF14, ID1, NSMCE3, CWC15, RPS12,
MAGOHB, CACTIN, CCNL2, MRM2, HR, JMJD6, ZFP36L2, ZNF587, FTSJ3, CCNC, UPF3B, TPRKB, MTERF2, REXO4, RPS4X, PDCD11, TFPT, TCEANC2, DCLRE1B, UBE2A, ZNF658, PRDM15, CSRNP1, ZNF407, ZNF585B,
ALX3, RCOR1, TICRR, ZNF584, ZNF681, ELF1, RTEL1, HES1, CREB1, HINFP, E2F1, SF3B2, TMF1, NFE2L2, NOTCH4, RPL11, FUBP3, DHX8, DHX9, CNOT2, ZNF613, PURA, SERTAD3, ZNF10, HINT1,
POU3F2, DDX1, RNASEH1, ZNF578, FOXF1, ZNF492, VOPP1, CDC73, AGO1, TLE2, ZNF440, SLU7, ING4, ST18, GTF3C6, NRBP1, PSTK, THOC5, HIF3A, HOXA7, DDX39B, MBNL2, LOC81691, ZFP1, CDKN2B,
TEAD3, ZNF865, HMBOX1, ERBB2, TK2, SMG1, RAD21L1, ZNF564, A1CF, RING1, CDC25A, SIM1, TOP2A, PARN, MTF1, TIPIN, NCOA1, ERCC2, RAMAC, WDR77, ZNF679, ZNF22, RPL26L1, PIF1, CLASRP,
TSEN2, ZNF528, RPA4, OVOL2, KLF4, TRMT6, TRMT1, TFDP2, BUD31, ZNF277, DDX6, MED18, ZFP57, RBM8A, MAMSTR, RAD50, SOX15, UBE2L3, RHNO1, POU3F1, RRP9, ID2, RPS21, ZGPAT, ZNF76,
ZNF75D, GABPB1, DNMT3A, ZMIZ2, HMGB2, FOXF2, MTERF3, POP4, WDR36, RPL8, ASCL1, PRORP, ZNF142, RPS7, TRNP1, STAT2, ZNF217, ZNF709, NCAPD3, RPL4, DNTTIP1, BDP1, NR3C1, ZNF253, PPP5C,
ZNF644, RPP21, EEF1A1, ATMIN, BRD9, DVL2, ZNF79, OTP, GRHL3, ZBTB22, TRMT1L, ENPP1, RARA, HAND1, NFYC, SREBF1, TRIM24, L3MBTL2, ADAT3, IRF2BP2, CPSF7, ZNF483, HESX1, GZF1, SFR1,
ZNF827, ZBTB8A, ZNF730, ZNF45, LSM3, ZFY, NUP153, UTP3, FOXP4, HOXC11, QTRT2, MAPK12, ZNF684, REST, ZBED6, SMARCC1, PER1, ZKSCAN2, COMMD9, ZNF17, MLLT1, ZNF550, EXD2, ZFC3H1, NFYB,
DLX5, GATC, AJUBA, CREBL2, TBL1X, TCOF1, PIAS4, CETN2, RUNX1T1, LSM7, XRCC4, SIN3B, RTCB, ZNF836, G3BP1, PAX2, NUP160, ZNF781, NDN, TDRKH, RAD51AP1, ZNF536, MXD3, CCNB1IP1, PAX6,
LSM5, HNRNPA3, L3MBTL3, SETDB1, ZNF414, NARS2, RNF168, PHF13, RRAGC, POLR3G, SCYL1, BUD13, BRD8, H3-4, GSX2, ZFP14, FOXJ2, IRX3, PDE12, ZNF530, RBM17, REV3L, MCM10, ZNF713, ZCRB1,
CD2BP2, SP4, RPA3, POLR2I, BPTF, TSLIG1, TINF2, RAD54B, ZNF554, PRKRA, SALL2, CDC7, LIG3, POLM, ZNF700, ATG7, ZNF732, RAD51, SIX4, LUC7L3, CPSF6, SRRM1, BCAS2, CDX2, ZBTB2,
NEUROG2, CD40LG, DARS1, PARP9, ELAVL4, ZNF619, SPDEF, PRMT5, RNH1, ETV3, RPL41, KLF16, HARS2, SUPT4H1, ZNF672, DHX33, GTF2B, COPRS, ZNF506, RPL37, ANG, EDC4, ZNF136, TXLNG, NCOA3,
ZNF629, ZNF837, CCDC85B, BRF2, HELQ, TLE3, CNOT6L, ZNF263, BHLHE22, COMMD4, INO80E, WDR46, UBE2T, SMG8, ZNF628, RBBP8, TAF1A, TCFL5, SF3A1, ZIC1, LHX5, SNAPC5, POLR1A, TCF24, SNAPC4,
SRSF7, CCDC59, TFCP2L1, ERCC3, ZNF556, RAD52, RPA1, CCAR1, HOXA9, EGR3, ZNF496, PPARGC1A, RFC1, AKNA, KMT2A, SRCAP, CDC40, RANBP2, DMTF1, HOXD8, POLE, ZNF630, TNP1, RBFOX3, ADRA2A,
KHDRBS2, UNG, CPSF2, ZBTB41, TFAP2B, SRSF10, RPS15, ZNF335, CHMP1A, MCIDAS, PPP1R8, SPOCD1, NSUN4, POU2F1, PPP1R1B, MGMT, DDX39A, EDF1, SMUG1, CTR9, ZNF12, HOXA3, NEUROG3, HNRNPA0, RHOXF1,
ZPR1, CECR2, CRNKL1, NFE4, FASLG, IFT57, NHEJ1, ASF1B, RREB1, CARS2, NCOA6, GLIS3, SYCP1, PDPK1, PPP2R1A, CNOT6, ZBTB37, BAZ1A, ZNF580, FBL, TBL1Y, ZGLP1, PRDM2, ZC3H12A, TGIF2LY,
SRSF8, MYBL2, RPL35, DICER1, LARP6, ZNF540, CMTR2, ETV7, CTNNB1, HEMK1, ZNF790, RBM5, UPF1, TCF3, ASXL2, MNT, RIDA, ZNF362, TFDP3, ENPP2, UBE2D1, ZNF394, RNASE3, CSTF2, ABRAXAS1,
BICD1, ZNF829, UBE2U, CREB3L2, BRCA2, ACTR5, CCNE2, SMARCC2, UBA52, HNRNPM, SPIN1, SCML1, PIAS1, SOX17, HABP4, DKC1, ZNF433, MCM7, ZNF316, LYL1, DRGX, RB1CC1, MNDA, LBH, DRAP1,
HEY1, TSEN15, ZNF524, ID4, AKIRIN2, KDM7A, PAX7, ELF2, AHCYL1, SRRT, CHD6, GIN1, GSPT1, VPS25, TWNK, FOXP1, RPF1, BARX2, ZNF419, NR5A1, UTP23, VAX1, BMAL1, THOC6, TFAP2D,
ZBTB17, ZNF37A, ZNF623, PNN, TFAM, RECQL, DIS3L2, CCND1, METTL2A, ZNF764, RPP40, SLTM, MTREX, ZNF507, KLF9, ZNF683, TBL1XR1, ZNF395, TBP, HUS1B, NUP85, SMAD7, TP53INP1, RNPS1, FOXC1,
ZNF646, TBX22, ENDOD1, CEBPD, NAB1, ANP32A, EYA2, FOXD4L4, CEBPG, LEO1, HOXB2, PHTF2, IRAK1BP1, PAN2, ZNF280C, NANOS2, NUDT1, SPI1, MCM2, MYBBP1A, IRF6, KDM3B, HOXA6, HOXD10, NFATC4,
EID2, DFFA, NR2F6, LMCD1, HNRNPR, ZNF354A, SSX3, L3MBTL1, XBP1, PRDM4, KLF7, PRPF19, PHF20, NPAS2, RPS17, TXN, CHCHD3, INTS2, RNASE11, ZNF345, GAR1, MAFA, MYRF, SNRPD2, BHLHE23,
SP6, DIS3, DPPA2, METTL1, UBE2B, ZIM3, MSX2, SRSF1, CHD1L, FTSJ1, INSM1, LIN52, ZNF420, ARID4B, ZHX1, RNASE6, TENM1, NSMCE1, WDR4, JUND, IRF7, ITGB1BP1, ZNF845, ZFP3, LONP1,
ACD, SART1, TCF20, ZBTB7B, GATA3, RPS15A, RPL6, DEPDC1, KDM1A, DCP1A, FOXO3, SMURF2, PAPOLB, ZNF793, CTIF, ZSCAN32, NABP2, ZNF470, ZBTB6, DCAF13, ZNF32, RCBTB1, ZNF57, EXOG, TADA2A,
MEI4, ZNF333, ZNF318, DDX24, C5AR1, ZSCAN2, SUV39H2, RPS23, EREG, BARD1, METTL2B, USP21, NABP1, MED7, PHF8, L3MBTL4, SP5, ZNF260, ZNF257, KLF13, ILF2, NR2E3, SYF2, NUP43, SNF8,
ZSCAN5A, DMAP1, DEK, TIMELESS, POLR2H, ZSCAN21, SUGP2, ATOH7, THRB, ATF7IP, ZNF473, GTF2H3, POU6F2, KAT6B, ELK1, DEDD2, SNAPC1, FARS2, URM1, SRRM2, CHD2, ZNF134, GADD45A, CDKN2D, PURB,
ORC3, WDR3, OSGEP, MED27, HDAC10, CHD9, METTL16, CREB3L4, PHF12, BATF3, POP5, RPLP2, DDX3X, IRF8, PLRG1, TOP1MT, TRIM29, ZNF317, ONECUT1, RBM39, NFATC1, PTGER3, NR0B2, KAT6A, PPP2R2A,
MAPK3, ZNF117, AEBP1, INTS4, ZNF491, DMRT2, PHB2, YTHDC2, ZNF527, WDR12, ZNF808, NOL6, ZNF662, ABLIM2, ETS1, EXOSC3, ZNF665, MAEL, ELP5, TAF8, ERI2, ARID2, UBC, HARS1, LIG1,
RPL34, PABPN1, MLH3, OSGEPL1, APOBEC3H, PRDM16, CNOT10, SLC25A33, HOXA5, CLOCK, HDAC9, NKX2-3, VGLL4, INO80D, TFB2M, TRIB3, MEOX2, KDM5A, KEAP1, AARS2, GEMIN5, SOHLH1, CDK12, SRRM4, ZNF705D,
ADIRF, HIRA, CREB3L3, SERPINE1, MLXIPL, BNC1, PKNOX1, NR1D1, NTHL1, CDC14B, E2F7, NKX2-2, THAP1, RPL24, EIF4G1, NPPA, FAM111A, TRMU, AP5Z1, INO80B, MLLT10, RPL29, NR4A1, SSU72, ZNF254,
MESP1, ALKBH1, RPP25, DROSHA, PAXBP1, H1-7, ZNF208, PPIH, SUPT16H, ZBTB14, TAF2, MARF1, ETF1, ELAC2, HOXB9, KDM4A, RFX3, SMG9, ZNF518A, ATP23, EXOSC5, SEM1, ZNF573, ING2, THOC3,
TATDN1, STAT5B, HNF4G, ZNF512, LIG4, FRG1, BRF1, POU5F1B, SF3A3, MED31, RMI2, IKZF5, GTF2IRD2B, PSMD14, KRABD2, TONSL, POLL, WDR55, TFE3, TOX3, RPS19, RBMY1A1, TRAPPC2, INO80C, ZNF670,
TET1, HEYL, JDP2, ARNT2, MEF2A, KIN, TP53, ZNF705G, RPSA, TGFB1I1, SETD2, MRGBP, LCORL, UNCX, PCLAF, SWAP70, RUVBL2, ZNF417, ZNF77, KLF1, NCOR1, EBF1, HIF1A, DPF3, BRMS1L,
MSH5, NEXMIF, AGGF1, RFC5, ZNF772, ZNF830, NEUROD6, MECP2, IKZF4, RAD1

Gene list: nucleic acid metabolic process
Any cellular metabolic process involving nucleic acids. (Gene Ontology, GO_0090304)
Link: http://amigo.geneontology.org/amigo/term/GO:0090304
